Organism: Homo sapiens
Source: Enrichr library Rummagene kinases
Set type: gene sets mined from supplementary tables of open-access papers
Resource: https://rummagene.com/

Genes (25):
- VAV3 (vav guanine nucleotide exchange factor 3)
- ZYX (zyxin)
- VEGFD (vascular endothelial growth factor D)
- VEGFA (vascular endothelial growth factor A)
- VWF (von Willebrand factor)
- TLN2 (talin 2)
- THBS3 (thrombospondin 3)
- THBS1 (thrombospondin 1)
- VCL (vinculin)
- VEGFC (vascular endothelial growth factor C)
- XIAP (X-linked inhibitor of apoptosis)
- VTN (vitronectin)
- VAV2 (vav guanine nucleotide exchange factor 2)
- THBS2 (thrombospondin 2)
- TNXA (tenascin XA (pseudogene))
- TNC (tenascin C)
- TLN1 (talin 1)
- VAV1 (vav guanine nucleotide exchange factor 1)
- VASP (vasodilator stimulated phosphoprotein)
- TNN (tenascin N)
- TNXB (tenascin XB)
- VEGFB (vascular endothelial growth factor B)
- TNR (tenascin R)
- THBS4 (thrombospondin 4)
- BIRC8 (baculoviral IAP repeat containing 8)

Gene set: PMC8493301-Table 1.docx-0-SRC SRC
Study: PMC8493301
